# 16100004-Table4

Organism: Homo sapiens
Source: Harmonizome dataset GeneSigDB Published Gene Signatures
Set type: PubMedID
Association: gene-PubMedID associations by PubMedID of publication reporting gene signature
Measurement: association by data aggregation

Genes (13):
- NMI (N-myc and STAT interactor)
- PGAP1 (post-GPI attachment to proteins inositol deacylase 1)
- GUCA1A (guanylate cyclase activator 1A)
- EFHC2 (EF-hand domain containing 2)
- HLA-DQB1 (major histocompatibility complex, class II, DQ beta 1)
- TRO (trophinin)
- APOBEC3B (apolipoprotein B mRNA editing enzyme catalytic subunit 3B)
- IDO1 (indoleamine 2,3-dioxygenase 1)
- NME4 (NME/NM23 nucleoside diphosphate kinase 4)
- PCSK9 (proprotein convertase subtilisin/kexin type 9)
- MEG3 (maternally expressed 3)
- AKIRIN1 (akirin 1)
- ARHGEF9 (Cdc42 guanine nucleotide exchange factor 9)

Study: PMID:16100004
Link: http://genesigdb.org/genesigdb/signaturedetail.jsp?signatureId=16100004-Table4
